ZNF576 (zinc finger protein 576)
Homo sapiens, ChEA3 tissue library, all tissues

Content: genes co-expressed with the factor in samples of this tissue

Co-expressed genes (300):
FTH1P22, RP11-226L15.1, TRAJ54, GOT2P3, SH2D1B, ZNF665, PRKY, POLR2F, ANAPC15, SMIM11B, SCNM1, RP3-412A9.15, RP11-355K23B.1, RP1-200G19.1, IMMP1L, EXOSC7, TUBB3P1, PUS7L, PHB1P13, SLC4A5, KRT18P41, PMS2P4, TMEM156, USHBP1, C19orf53,
RFC2, SYNJ2BP-COX16, CDC26, PKMP3, C8orf44, UQCR10, TIMM10B, RP13-977J11.5, TCF23, FBXO4, RPSAP57, POLR1G, FANCE, NKAPP1, AC156455.2, ZNHIT3, TUBD1, EAPP, HMGB1P26, FOXI3, COX17, PRADC1P1, HNRNPLP1, RPL21P17, LRRC63,
MTFMT, HYPK, SHE, NDUFB6, RP11-106J23.1, BUD31, EXOSC8, C1D, MRTO4, COX16, EMC4, PRAMEF20, TCHHL1, SLC25A45, RP3-499B10.3, GIMAP2, RP11-112N19.2, CMC1, ATP6V1F, FAAP24, MRPS17, GPATCH3, ELOB, FMC1, RP1-102G20.2,
UQCC3, ALG14, RP11-2I17.1, AL078584.1, MICOS13, TMEM216, LSM6P2, ZNF684, RNASEK-C17orf49, RP11-252I14.2, EIF5AL1, CABP4, TSLIG1, RNF168, MRPL43, PCDHGA8, POMP, TRIM53BP, NMT2, DGUOK, NDUFA2, MED19, TERF1P4, CENPBD1P, LSM2,
POLR3K, NPFFR1, WDR83OS, BP-21201H5.1, UQCRQ, MMACHC, AC005786.3, BOLA2, MICOS10, LSM7, NDUFS8, NDUFS5, RP11-174N3.4, RP11-500M8.7, FIG4, TMA7, CIAO2B, GOLGA8CP, AKIP1, TBXA2R, MRPS15, METTL26, RP11-323I15.2, RP11-648O15.1, PTGES3P2,
GIN1, MTND4P30, TRIM61, ORMDL2, COPS6, MRPL20, C1orf56, NDUFB2, NHP2, COX14, TTLL5, UQCR11, TMEM213, AC016712.1, MRPS11, ANAPC11, IZUMO2, AP4S1, EEF1E1, RP11-566K19.12, CCNB3P1, AC000367.1, POLN, XPNPEP3, RHBDD3,
APOL5, PSMD9, P2RX5-TAX1BP3, PTCD1, NCMAP, TRBJ1-1, CYP3A43, GINS3, RP11-77K12.5, TTF1, MKRN9P, ZNF273, MRPS33, PLA2G2D, RP3-382I10.7, SRP14, NDUFB8, UBA5, AC025335.1, RP11-218F4.2, NUGGC, COX19, RP11-288E14.2, C12orf43, DIS3L,
MRPS7, RP11-44F14.1, C1QTNF2, RP11-356I18.1, COX7A2, EBLN2, POLR2I, HNRNPA1P3, KCNG4, SERF1A, RPL7P32, SS18L2, ZYG11A, RP11-941H19.2, ZNF470, RP11-15G8.1, RP11-307A17.2, ATP5MC1, RP11-553E24.1, ATP5MJ, RP11-515E23.1, COMMD1, ZNF568, DDX50P1, PRKRA,
ZNF766, SDCCAG8, SPCS1, ZNF556, EMG1, RNF181, NDUFB1, BOLA3, SNRPD2, RP1-161C16.1, RP3-340B19.5, TRMT112, TBR1, VTA1, PRR19, FAM32A, RP11-193H5.8, PSMA2, CH17-270A2.2, VWA5B1, RBX1, PARK7, MMAB, ATP6V1G1, FBXO48,
OCIAD2, RP11-217O12.1, TSLIG3C, YAF2, TMEM210, LRRC37A7P, NDUFV2P1, HAX1, IFT22, PIGBOS1, PCDHA9, ZCCHC7, RPL26L1, TIMM22, AC010287.1, SNU13, TIMM8A, ZIM3, ZNF141, SLIRP, RP11-306I1.1, SNRNP25, SMIM7, DELEC1, TRIM73,
STRC, SLITRK4, LRTOMT, ZNF200, GPALPP1, RP4-765C7.2, SDR42E2, RD3, RPL13AP7, RPAIN, ELOC, AQP6, PPIE, RPL34P18, TZMP1, NUDT6, LAMTOR4, SNRPD1, COA3, AP006285.1, AP006285.2, PLA2G4C, TIMM44, AL354828.2, WASHC3,
RTBDN, PHPT1, RPL15, TIMM13, ZNF527, TBCB, MRPL14, BNIP3P37, RP5-1000K24.2, RPUSD3, ZBTB8B, NDUFA9, PUS1, FAM9B, PHAX, BLOC1S3, PDE6A, HNRNPA1P57, CIBAR1P2, XXBAC-BPG248L24.12, TATDN1, RP11-268I9.1, MRPL57, RP11-347C12.3, MORN3
